# Carotid Stenosis

Organism: Homo sapiens
Source: Enrichr library PhenGenI Association 2021
Set type: genes mapped to variants associated with a trait
Resource: https://www.ncbi.nlm.nih.gov/gap/phegeni

Genes (36):
ADGRV1 AKAP7 ARHGEF26-AS1 B4GALT1 CDH10 CDKN2B-AS1 CERS6 CERS6-AS1 CICP18 CNTN5 CTNNA1 CXCL3 DIP2A DUSP22 EPB41L3 ETV6 HECTD2-AS1 HNRNPA3P13 KCNA4 LHFPL1 LHFPL6 LOC101928008 NAPG NCOA2 NFU1P2
NPM1P41 PPBPP2 PRDM9 RPL21P67 RPL7AP58 SBF2 SNX7 TBC1D1 TBC1D4 TSPAN6 UBLCP1
